Organism: Homo sapiens
Source: Harmonizome dataset PFOCR Pathway Figure Associations 2024
Set type: pathway
Association: protein-pathway associations extracted from figures in published literature
Measurement: association by literature curation

Genes (11):
- BID (BH3 interacting domain death agonist)
- BCL2 (BCL2 apoptosis regulator)
- CAD (carbamoyl-phosphate synthetase 2, aspartate transcarbamylase, and dihydroorotase)
- FAS (Fas cell surface death receptor)
- CASP3 (caspase 3)
- BAX (BCL2 associated X, apoptosis regulator)
- CASP8 (caspase 8)
- BAD (BCL2 associated agonist of cell death)
- CASP9 (caspase 9)
- FADD (Fas associated via death domain)
- APAF1 (apoptotic peptidase activating factor 1)

Gene set: PMC2739389__F3
Malignant Melanoma in the 21st Century: The Emerging Molecular Landscape (Pathway Figure Optical Character Recognition, )
Study: PMC2739389
Link: https://pfocr.wikipathways.org/figures/PMC2739389__F3.html
